# negative regulation of blood vessel morphogenesis (GO:2000181)

Organism: Danio rerio
Source: FishEnrichr library GO Biological Process 2018
Set type: genes annotated to a Gene Ontology biological process

Genes (13):
sars1, s1pr1, hoxc9a, yjefn3, ptenb, unc5b, per2, ntn1a, tp53, cdh5, dlk2, ism1, ptena
